# sphingosine kinase activity

Organism: Schizosaccharomyces pombe
Source: Gene Ontology annotations
Aspect: molecular function
Evidence codes: IBA biological aspect of ancestor; IEA electronic annotation; ISS sequence or structural similarity

Catalysis of the reaction: a sphingoid base + ATP = a sphingoid 1-phosphate + ADP + H+.

Genes annotated directly (1):
- lcb4 (sphinganine kinase): enables, IEA; ISS; IBA

Identifier: GO:0008481
Parent terms: is a lipid kinase activity; is a phosphotransferase activity, alcohol group as acceptor
